2-3 finger osseus syndactyly
Homo sapiens, Human Phenotype Ontology gene annotations

Identifier: HP:0025770
Parent terms: is a Osseous finger syndactyly

Genes with this phenotype in their diseases (1):
- SMO (smoothened, frizzled class receptor): Curry-Jones syndrome (OMIM:601707, 8/10)
